# dihydrolipoamide dehydrogenase deficiency

Organism: Mus musculus
Source: Alliance of Genome Resources disease annotations
Evidence codes: IEA electronic annotation

A maple syrup urine disease characterized biochemically by a combined deficiency of the branched-chain alpha-keto acid dehydrogenase complex (BCKDC), pyruvate dehydrogenase complex (PDC), and alpha-ketoglutarate dehydrogenase complex (KGDC) and that has material basis in homozygous or compound heterozygous mutation in the DLD gene on chromosome 7q31.

Associated genes (1):
- Dld (dihydrolipoamide dehydrogenase): implicated via orthology, IEA based on DLD (Hsa)

Identifier: DOID:0061204
Synonyms: Congenital Infantile Lactic Acidosis due to LAD Deficiency; DLDD; DLD deficiency; DLD-RELATED DISORDER; E3 Deficiency; Lipoamide Dehydrogenase Deficiency, Lactic Acidosis due to
Parent terms: is a autosomal recessive disease; is a Congenital Infantile Lactic Acidosis; is a maple syrup urine disease
